Set: GOBP_PROTEIN_O_LINKED_GLYCOSYLATION_VIA_XYLOSE
Species: Homo sapiens
Database: MSigDB 2026.2.Hs, GO biological process
Description: protein O-linked glycosylation via xylose
Exact source: GO:0180064

Members (57):
- EXTL1 (exostosin like glycosyltransferase 1)
- POGLUT1 (protein O-glucosyltransferase 1)
- EXTL2 (exostosin like glycosyltransferase 2)
- TCF7L2 (transcription factor 7 like 2)
- B3GAT3 (beta-1,3-glucuronyltransferase 3)
- CHST9 (carbohydrate sulfotransferase 9)
- NDST1 (N-deacetylase and N-sulfotransferase 1)
- DSE (dermatan sulfate epimerase)
- NDST3 (N-deacetylase and N-sulfotransferase 3)
- HS3ST5 (heparan sulfate-glucosamine 3-sulfotransferase 5)
- SLC10A7 (solute carrier family 10 member 7)
- XYLT2 (xylosyltransferase 2)
- ANGPT1 (angiopoietin 1)
- CHST3 (carbohydrate sulfotransferase 3)
- UGDH (UDP-glucose 6-dehydrogenase)
- EXT1 (exostosin glycosyltransferase 1)
- CHST7 (carbohydrate sulfotransferase 7)
- HS6ST2 (heparan sulfate 6-O-sulfotransferase 2)
- TM9SF2 (transmembrane 9 superfamily member 2)
- XYLT1 (xylosyltransferase 1)
- CHST15 (carbohydrate sulfotransferase 15)
- CTNNB1 (catenin beta 1)
- CSGALNACT2 (chondroitin sulfate N-acetylgalactosaminyltransferase 2)
- CHST14 (carbohydrate sulfotransferase 14)
- HS3ST3B1 (heparan sulfate-glucosamine 3-sulfotransferase 3B1)
- GLCE (glucuronic acid epimerase)
- DSEL (dermatan sulfate epimerase like)
- HS3ST1 (heparan sulfate-glucosamine 3-sulfotransferase 1)
- CHST13 (carbohydrate sulfotransferase 13)
- CSGALNACT1 (chondroitin sulfate N-acetylgalactosaminyltransferase 1)
- UST (uronyl 2-sulfotransferase)
- CHSY3 (chondroitin sulfate synthase 3)
- NDST4 (N-deacetylase and N-sulfotransferase 4)
- CHST11 (carbohydrate sulfotransferase 11)
- HS3ST3A1 (heparan sulfate-glucosamine 3-sulfotransferase 3A1)
- B3GAT1 (beta-1,3-glucuronyltransferase 1)
- B4GALT7 (beta-1,4-galactosyltransferase 7)
- EXTL3 (exostosin like glycosyltransferase 3)
- PXYLP1 (2-phosphoxylose phosphatase 1)
- SLC35B2 (solute carrier family 35 member B2)
- POGLUT3 (protein O-glucosyltransferase 3)
- NDST2 (N-deacetylase and N-sulfotransferase 2)
- SLC35D2 (solute carrier family 35 member D2)
- B3GALT6 (beta-1,3-galactosyltransferase 6)
- HS6ST1 (heparan sulfate 6-O-sulfotransferase 1)
- CHPF (chondroitin polymerizing factor)
- B3GAT2 (beta-1,3-glucuronyltransferase 2)
- HS3ST2 (heparan sulfate-glucosamine 3-sulfotransferase 2)
- CHPF2 (chondroitin polymerizing factor 2)
- HS3ST4 (heparan sulfate-glucosamine 3-sulfotransferase 4)
- HS6ST3 (heparan sulfate 6-O-sulfotransferase 3)
- EXT2 (exostosin glycosyltransferase 2)
- POGLUT2 (protein O-glucosyltransferase 2)
- HS3ST6 (heparan sulfate-glucosamine 3-sulfotransferase 6)
- CHSY1 (chondroitin sulfate synthase 1)
- CHST12 (carbohydrate sulfotransferase 12)
- HS2ST1 (heparan sulfate 2-O-sulfotransferase 1)
